Organism: Homo sapiens
Source: MSigDB 2026.2.Hs, GO molecular function

Members (6):
B3GALNT1 B3GALT1 B3GALT2 B3GALT4 B3GALT5 C1GALT1

Gene set: GOMF_BETA_1_3_GALACTOSYLTRANSFERASE_ACTIVITY
beta-1,3-galactosyltransferase activity
Exact source: GO:0048531
